# Early onset torsion dystonia

Organism: Homo sapiens
Source: DisGeNET, all sources
Class: Disease or Syndrome

Score 0.3 or more (1):
- TOR1A (torsin family 1 member A)

Score 0.1 to 0.3 (1):
THAP1

Score below 0.1, mostly text-mined (20):
- GCH1 (GTP cyclohydrolase 1)
- GNAL (G protein subunit alpha L)
- ASS1 (argininosuccinate synthase 1)
- HPCA (hippocalcin)
- ATM (ATM serine/threonine kinase)
- CFTR (CF transmembrane conductance regulator)
- DYT7 (dystonia 7, torsion (autosomal dominant))
- GRM5 (glutamate metabotropic receptor 5)
- SLC6A3 (solute carrier family 6 member 3)
- TAF1 (TATA-box binding protein associated factor 1)
- TBP (TATA-box binding protein)
- TH (tyrosine hydroxylase)
- PRKRA (protein activator of interferon induced protein kinase EIF2AK2)
- TUBB4A (tubulin beta 4A class IVa)
- CIZ1 (CDKN1A interacting zinc finger protein 1)
- PNKD (PNKD metallo-beta-lactamase domain containing)
- NIF3L1 (NGG1 interacting factor 3 like 1)
- ANO3 (anoctamin 3)
- DYT13 (dystonia 13, torsion)
- SYNE3 (spectrin repeat containing nuclear envelope family member 3)

UMLS: C3888090
